Disease: neurofibromatosis 1
Species: Mus musculus
Database: Alliance of Genome Resources disease annotations
Description: A neurofibromatosis characterized by multiple cafe-au-lait macules, skin fold freckling, neurofibromas, optic gliomas, Lisch nodules or choroidal abnormalities in the eye, or a specific bone abnormality that has material basis in the NF1 gene on chromosome 17q11.2. Bone abnormalities include a distinctive osseous lesion such as sphenoid dysplasia, anterolateral bowing of the tibia, or pseudarthrosis of a long bone.
Identifier: DOID:0111253
Synonyms: molluscum fibrosum; neurofibromatoses type I; neurofibromatosis I; neurofibromatosis type 1; neurofibromatosis type I; NF1
Parent terms: is a neurofibromatosis
Child terms with annotated genes: spinal neurofibromatosis (1)
Evidence codes: IEA electronic annotation; TAS traceable author statement

Associated genes (5):
- Bglap (bone gamma carboxyglutamate protein): marker via orthology, IEA based on BGLAP (Hsa)
- Bglap2 (bone gamma-carboxyglutamate protein 2): marker via orthology, IEA based on BGLAP (Hsa)
- Bglap3 (bone gamma-carboxyglutamate protein 3): marker via orthology, IEA based on BGLAP (Hsa)
- Nf1 (neurofibromin 1): implicated, TAS (Nf1<tm1Tyj>) PMID:9054942; TAS PMID:27482814; TAS (Nf1<tm1Par>) PMID:12469121; 9 more | implicated via orthology, IEA based on IRA1 (Sce), IRA2 (Sce), NF1 (Hsa), Nf1 (Dme)
- Vegfa (vascular endothelial growth factor A): marker via orthology, IEA based on VEGFA (Hsa)

Shown not to apply (1):
- Nf1 : not implicated, TAS (Nf1<tm1Tyj>) PMID:7920653
